# 2-Naphthalenamine

Organism: Homo sapiens
Source: DSigDB
Evidence: ChEMBL activity

Targets (1):
- HSD17B10 (hydroxysteroid 17-beta dehydrogenase 10): Potency 31622.8 nM
